# FAM83A-AS1 (SACK1A antisense RNA 1)

Organism: Homo sapiens
Source: LncTarD

Positively regulated targets (2):
- MMP14 (matrix metallopeptidase 14): Lung adenocarcinoma, ceRNA(miR-150-5p), cell proliferation(+);cell invasion(+);cell migration(+);epithelial to mesenchymal transition(+); PMID 31522616
- SACK1A (scaffolding CK1 anchoring protein A): Hepatocellular carcinoma, mRNA stability, cancer progression(+);cell proliferation(+);cell migration(+);apoptosis process(-); PMID 31696213

Targets, other relation (1):
- NOP58 (NOP58 ribonucleoprotein): Hepatocellular carcinoma, interact with protein, cancer progression(+);cell proliferation(+);cell migration(+);apoptosis process(-); PMID 31696213
